Organism: Rattus norvegicus
Source: Alliance of Genome Resources disease annotations
Evidence codes: IEA electronic annotation

Associated genes (1):
- Ctsd (cathepsin D): implicated via orthology, IEA based on CTSD (Hsa), Ctsd (Mmu)

Disease: neuronal ceroid lipofuscinosis 10
A neuronal ceroid lipofuscinosis that has material basis in homozygous or compound heterozygous mutation in the CTSD gene on chromosome 11p15.
Identifier: DOID:0110725
Synonyms: cathepsin D deficiency; Ceroid Lipofuscinosis, Neuronal, Cathepsin D-Deficient; CLN10; congenital neuronal ceroid lipofuscinosis; CTSD-RELATED DISORDER; neuronal ceroid lipofuscinosis due to cathepsin D deficiency
Parent terms: is a autosomal recessive disease; is a neuronal ceroid lipofuscinosis
